microRNA set: Nevus
Species: Homo sapiens
Database: miEAA, MNDR precursor

microRNAs (3):
hsa-let-7c, hsa-mir-125b-1, hsa-mir-125b-2
